Organism: Homo sapiens
Source: CellMarker 2.0
Tissue: Embryo
Condition: normal

Marker genes (6):
- CD34 (CD34 molecule): experiment (PMID 29087592)
- ALCAM (activated leukocyte cell adhesion molecule): reported as CD166; experiment (PMID 29087592)
- THY1 (Thy-1 cell surface antigen): reported as CD90; experiment (PMID 29087592)
- PECAM1 (platelet and endothelial cell adhesion molecule 1): reported as CD31; experiment (PMID 29087592)
- PTPRC (protein tyrosine phosphatase receptor type C): reported as CD45; experiment (PMID 29087592)
- ENG (endoglin): experiment (PMID 29087592)

Cell type: Unrestricted somatic stem cell, Embryo
Cell Ontology: CL:0000723
Papers: Unrestricted somatic stem cells, as a novel feeder layer: Ex vivo culture of human limbal stem cells. Journal of cellular biochemistry 2017 (PMID 29087592)
